# LYN (LYN proto-oncogene, Src family tyrosine kinase)

Organism: Homo sapiens
Source: KEA3, GTEx.coexp library
Content: genes co-expressed with the kinase across GTEx samples

Co-expressed genes (300):
ST20 ZBP1 RIN3 ARHGAP25 P2RY8 XPO6 PROK2 CYB5R4 NCF4 CCR1 PRAM1 VIM-AS1 LILRA6 RHOG CD53 IFNAR2 CFP SLC12A9 CRLF3 PTPN22 GIMAP2 LCP1 SYK LAPTM5 DOK1
PSMB8-AS1 NPL DPEP2 MYO1G ARPC1B ARHGAP45 NFE2 PIK3CG TIPE2 CYTIP RNASET2 PLXNC1 PGS1 SIRPB2 DCP2 GPR141 SAMSN1 CR1 ITGAM FCER1G GRB2 HBA2 TNFRSF9 LILRB2 USP15
IFI30 S100Z DOCK2 LILRA2 ANKRD44 PELATON BCL2A1 LILRA1 CEACAM21 PTPRJ ARID3A ARAP1 STK10 TLR8 C1orf162 TRIM21 PFKFB4 MEFV RINL ARRB2 LRRC25 QTGAL NRROS BST1 IGSF6
PTPRC LILRB3 CYBB TNFSF13B LINC02649 SNX11 NCF1C RASGRP4 NAIP FRAT2 HLA-C FCGR2A FCAR LITAF ITGAX TNFSF8 CXCR2 FPR1 IL2RG ARHGAP9 GCA ARL11 SLA RNF149 ADGRE3
HCLS1 APBB1IP LINC00937 LAT2 STK17B TRAF3IP3 NLRP12 USB1 TLR1 APAF1 S1PR4 APOBEC3A CD300A ZNF101 DENND1C AOAH JAML TAGAP MIR3667HG NMI GRK6 FFAR2 HBB CSF2RA CARD8-AS1
PLEK C19orf38 SELPLG HCST GPSM3 WAS VAV1 MFNG IRF2 GMFG IL10RB SASH3 ADGRE2 CYBC1 ARHGAP15 IKZF1 UBR5-DT SCLT1 RELT MSL3 GPR132 CSF3R SMAP2 AP5B1 CSF2RB
SIGLEC7 JAK3 COTL1 HCK TSPOAP1-AS1 SP110 GRAP2 C5AR2 LINC01410 FGD3 INPP5D PIK3CD SNX20 TUBB1 STX11 PSTPIP1 GAPT CKLF DOK3 TRIM25 CYBA TBC1D10C TREM1 FPR2 NCF1
CPPED1 TLR6 ZNF267 BIN2 PSMB9 H3-3A STK4 NCKAP1L CORO1A PILRA SOWAHD FMNL1 LSP1 CLEC7A DHRS13 CD300C MYD88 TBXAS1 RGS19 EVI2B GLT1D1 NCR1 RILPL2 AQP9 APOBR
C5AR1 RIPOR2 SIGLEC5 MICB RGS18 PADI4 MXD3 PATL2 CDC42SE1 FYB1 SIRPB1 PTAFR RAC2 CASP1 CXorf38 WIPF1 IGFLR1 TNFRSF10C CEACAM3 SPI1 ALOX5 MYO1F ITGB2-AS1 HLA-B THEMIS2
RUBCNL IL17RA RGL4 C16orf54 TMEM71 ZNF230 RNF166 PARVG CLEC4A MX2 ARHGDIB BTK NCF1B PIK3AP1 TPK1 RAB8A NCF2 CD300LF PSTPIP2 PTPN6 CGAS OSCAR ADAM8 ST8SIA4 LIMD2
FGR ITGB2 CCR2 BATF CARD9 HRH2 PIK3R5 ICAM3 CD33 DEF6 RPS6KA1 SIGLEC9 HCG27 CTSS ZNF586 MOB3A LINC00528 LST1 TREML2 GMIP IL12RB1 IL27RA SIPA1 MCTP2 LCP2
IL18RAP ZDHHC18 ARHGAP30 LY86 SORL1 CD37 FERMT3 CYRIB CASP8 GPR65 UNC13D ADGRG3 ACAP1 SHKBP1 FAM157A DDX60L TASL TLR2 TYROBP VASP SIGLEC14 CD86 LUCAT1 SRGN CYTH4
